Organism: Homo sapiens
Source: miEAA, NPInter mature

microRNAs (8):
hsa-miR-520c-3p, hsa-miR-582-3p, hsa-miR-485-3p, hsa-miR-374b-3p, hsa-miR-410-3p, hsa-miR-539-3p, hsa-miR-154-3p, hsa-miR-374a-3p

microRNA set: RP11-106M3.1
